cantharidin CTD 00005569
Homo sapiens, Enrichr library DSigDB

Set type: genes related to a drug: targets, kinase assay hits, perturbation signatures and literature links
Resource: http://tanlab.ucdenver.edu/DSigDB/DSigDBv1.0/

Genes (35):
ADRB2, AHR, AR, ATAD5, BAX, BCL2, BIRC5, CFTR, CYP19A1, CYP1A1, DRD3, EPAS1, ESR1, GLP1R, IDH1, MAPK1, MDM2, MDM4, MITF, MTOR, NCOA2, NCOA3, NFKB1, NFKBIA, NR2F2,
NR3C1, PAX8, PPARG, PPP1CA, PPP5C, PRNP, SMAD3, THPO, TNFRSF10B, VDR
